ZNF34 (zinc finger protein 34)
Homo sapiens, ChEA3 tissue library, lung

Content: genes co-expressed with the factor in samples of this tissue

Co-expressed genes (300):
TSG101, HMGB3P17, ABT1, PSME1, NGDN, TMEM179B, PEX11G, RP11-77I22.4, BOLA1, ZNRD2, CTB-158E9.2, TBCC, RP1-63P18.2, RP11-757H14.2, TECR, RP5-1118D24.2, PSMB9, C10orf95, NCK1, ATRAID, MRPL55, PSME2, RP11-509M23.1, IDH3B, ZNF410,
DPY30, CCDC12, DEFB1, WDR83OS, ACY3, PLAAT4, RP5-1097F14.1, NDUFA12, TAS2R15P, PIGC, SDHDP2, JKAMP, PBDC1, ADA, RPL23P10, CYB561D2, PRSS30P, TMEM208, CTAGE3P, TMEM205, ACTR5, THYN1, THAP8, C1GALT1C1, NR2C2AP,
METTL23, SAA1, CUEDC2, RBM34, POLR2G, TXNDC9, ART5, EXOSC4, CCDC61, DTNBP1, COX14, BNIP1, MRM3, CCDC126, RP11-561C5.4, MRPL54, MYO5BP3, NUBP1, MAD2L1BP, TFPT, HMGB1P12, RP11-139K1.2, DGUOK, C14orf119, ZNF143,
MRPL43, ZNF565, YJU2, ZNF420, NDUFA1, F12, ALG5, VPS25, TANK, PSMB1, RAB38, NDUFA13, LLNLR-271C9.1, GLRX2, CTD-2224J9.8, ECH1, UMAD1, PSMB3, ISCA2, MRPL27, SDF2, CD58, ZNF593, RPEL1, NUDT14,
BUD31, ELOF1, RTF2, TRAPPC6A, SCAND1, IDNK, AIP, UQCR11, RNF113A, MPV17, CDH9, NDUFB11, PQBP1, AC097359.2, NOSIP, GCAT, TMEM147, TRMO, NDUFB6, TSSC4, CCDC167, COQ5, PMF1-BGLAP, NDUFB10, SDHB,
TMEM242, GTF2B, CKLF, MCEE, TRAPPC2B, KRT17P3, RP11-295B17.6, COQ10B, EEF1E1, MTCYBP7, PFDN1, LAMTOR5, RP11-569A2.2, NCBP2AS2, ORMDL2, PSMA3, SELENOH, DHPS, MDH1, DGCR6L, PHYH, IFT43, POP4, XPA, MTHFS,
MRPS14, HELQ, EMC9, HIBCH, AC096921.2, HIGD2A, MRPL39, TAF9, COPE, UQCRFS1P1, DUSP23, ANAPC10, DEMA1, UBL7, TMEM126A, HSD17B7P2, RP11-345J4.5, TMEM42, COMMD5, MRPL10, MAD1L1, PSMD10, EXOSC5, PTS, NDUFB8,
TCEAL1, NOP10, PCIF1, TMEM230, NPRL2, RNF135, UQCRQ, C11orf98, LSM6, C11orf52, ZSCAN16, CA5BP1, COX7A2, OTUB1, RPL7P56, NDUFV2, HDDC2, AL355480.1, ACOT8, ICAM3, SMIM26, SRP14, LCMT1, CSNK2B, PDCL3,
SUMO1, MRPL2, WASHC3, CDK2AP2, PRAMEF1, METTL5, FBXO4, COMMD8, C1orf56, SS18L2, CTD-2060C23.1, RBM4B, SLC25A3P2, SAA2, YEATS4, ERVK3-1, DEPDC7, APOO, ROM1, ARMCX5, UBE2L6, ALG8, DCPS, ZNF138, ST20-MTHFS,
TEX264, PSMD14, LAMTOR2, DUSP12, TOB1, COPS9, SPATA2L, TMEM11, ATF4P1, ATF4P2, TAF7, EXOSC9, RPP21, COXFA4, C1orf53, RP11-40C6.2, SDHAF3, ABRACL, GPX4, DCTPP1, PSMG3, UXT, RWDD3, SPCS2, HMCES,
TRAPPC4, PSMA5, HMGB1P27, DYRK4, COMMD10, POLR1H, ZMYM5, IL32, RNF34, CLIC1, IMP3, ATP6V0E2, GGPS1, DUSP11, RP11-1094M14.1, GMNN, QDPR, PUS3, SFT2D1, OXLD1, DNAAF2, C6orf52, GEMIN7, MRPS12, MRPS22,
SNCG, NDUFA11, SAP30BP, KLRC2, SAA2-SAA4, PIH1D1, SAP18, ZNF669, MRPS9, RPL35P8, RCE1, ZNF394, RP11-136I13.1, GPN1, TMEM216, PSMB10, SNRPD2, RP11-762I7.5, YTHDF2, KATNA1, ARL6IP6, UBB, KPTN, FAM32A, UPRT
